Organism: Homo sapiens
Source: Harmonizome dataset PFOCR Pathway Figure Associations 2024
Set type: pathway
Association: protein-pathway associations extracted from figures in published literature
Measurement: association by literature curation

Genes (9):
- PDK2 (pyruvate dehydrogenase kinase 2)
- PDK1 (pyruvate dehydrogenase kinase 1)
- GSK3B (glycogen synthase kinase 3 beta)
- INS (insulin)
- MTOR (mechanistic target of rapamycin kinase)
- RICTOR (RPTOR independent companion of MTOR complex 2)
- IRS1 (insulin receptor substrate 1)
- COCH (cochlin)
- IGF1 (insulin like growth factor 1)

Set: PMC2649265__F8
Insulin-PI3K-Akt signaling in AD (Pathway Figure Optical Character Recognition, )
Study: PMC2649265
Link: https://pfocr.wikipathways.org/figures/PMC2649265__F8.html
